Organism: Rattus norvegicus
Source: Alliance of Genome Resources disease annotations
Evidence codes: IEA electronic annotation

Associated genes (2):
- Foxc1 (forkhead box C1): implicated via orthology, IEA based on FOXC1 (Hsa), foxc1a (Dre)
- Pitx2 (paired-like homeodomain 2): implicated via orthology, IEA based on PITX2 (Hsa), pitx2 (Dre)

Further genes annotated to more specific terms (2):
- Hmgn2 (high mobility group nucleosomal binding domain 2)
- Bmp4 (bone morphogenetic protein 4)

Disease: Axenfeld-Rieger syndrome
An eye disease characterized by anterior segment ocular dysgenesis in addition to systemic abnormalities such as dental, cardiac, craniofacial, and abdominal wall defects.
Identifier: DOID:14686
Synonyms: Axenfeld anomaly; Axenfeld-Rieger anomaly; Axenfeld-Rieger anomaly with or without cardiac defects and/or sensorineural hearing loss; Axenfeld syndrome; iridogoniodysgenesis with somatic anomalies; RGS - Rieger syndrome
Parent terms: is a autosomal dominant disease; is a syndrome; is a Eye Abnormalities
Child terms with annotated genes: Axenfeld-Rieger syndrome type 1 (2); Axenfeld-Rieger syndrome type 3 (2)
